# superior raphe nucleus

Organism: Danio rerio
Source: Alliance of Genome Resources curated wild-type expression
Aspect: zebrafish anatomy

Hindbrain nucleus that is located in ventral rhombomeres 1-3 and gives rise to ascending fibers innervating most areas of the brain.  Early in development, both the superior raphe nucleus emits rostrally and caudally directed projections. However, in the adult, the long projections of superior raphe nucleus  restricted to anterior.

Genes expressed here (26):
- slc6a4a (solute carrier family 6 member 4a): (Adult, RNA in situ) PMID:21957242; (Adult, RNA in situ) PMID:18839395; 1 more
- tph2 (tryptophan hydroxylase 2 (tryptophan 5-monooxygenase)): (Larval:Protruding-mouth, immunohistochemistry) PMID:18839395; (Larval:Protruding-mouth, RNA in situ) PMID:15677724; 2 more
- creb1a (cAMP responsive element binding protein 1a): (Adult, immunohistochemistry) PMID:17531969
- slc2a3a (solute carrier family 2 member 3a): (Larval:Day 5, RNA in situ) PMID:31507372
- lmx1al (LIM homeobox transcription factor 1, alpha-like): (Hatching:Long-pec, RNA in situ) PMID:23942840
- htr1ab (5-hydroxytryptamine receptor 1A b): (Adult, RNA in situ) PMID:18839395; (Larval:Protruding-mouth, RNA in situ) PMID:18839395
- pcdh19 (protocadherin 19): (Adult, RNA in situ) PMID:25612302
- valopa (vertebrate ancient long opsin a): (Adult, RNA in situ) PMID:25043553
- kiss1ra (KISS1 receptor a): (Adult, immunohistochemistry) PMID:31471710
- adgrl3.1 (adhesion G protein-coupled receptor L3.1): (Adult, RNA in situ) PMID:22508465
- lmx1ba (LIM homeobox transcription factor 1, beta a): (Hatching:Long-pec, RNA in situ) PMID:23942840
- crhbp (corticotropin releasing hormone binding protein): (Adult, RNA in situ) PMID:17436299; (Larval:Protruding-mouth, RNA in situ) PMID:18985751
- septin12 (septin 12): (Hatching:Long-pec, RNA in situ) PMID:39672481
- dre-mir-153a (microRNA 153a): (Larval:Day 5, RNA in situ) PMID:17711588
- ddc (dopa decarboxylase): (Juvenile:Days 30-44, RNA in situ) PMID:20017209
- fev (FEV transcription factor, ETS family member): (Adult, RNA in situ) PMID:25043553; (Adult, RNA in situ) PMID:17304529
- htr1d (5-hydroxytryptamine receptor 1D): (Larval:Protruding-mouth, RNA in situ) PMID:18839395
- valopb (vertebrate ancient long opsin b): (Adult, RNA in situ) PMID:25043553
- lmx1bb (LIM homeobox transcription factor 1, beta b): (Hatching:Long-pec, RNA in situ) PMID:23942840
- tac1 (tachykinin precursor 1): (Adult, RNA in situ) PMID:22430310
- mir219.1: (Larval:Day 5, RNA in situ) PMID:17711588
- ucn3l (urocortin 3, like): (Larval:Protruding-mouth, RNA in situ) PMID:20533356; (Hatching:Long-pec, RNA in situ) PMID:20533356
- grm3 (glutamate metabotropic receptor 3): (Larval:Day 5, RNA in situ) PMID:23047810
- htr1aa (5-hydroxytryptamine receptor 1A a): (Larval:Protruding-mouth, RNA in situ) PMID:18839395; (Adult, RNA in situ) PMID:18839395; 3 more
- gnrh3 (gonadotropin-releasing hormone 3): (Adult, immunohistochemistry) PMID:26157069
- nos1 (nitric oxide synthase 1 (neuronal)): (Adult, RNA in situ) PMID:28951000

Identifier: ZFA:0000440
Synonyms: anterior raphe nucleus
Parent terms: is a hindbrain nucleus; part of raphe nucleus
